acquired thrombocytopenia
Xenopus laevis, Alliance of Genome Resources disease annotations

Identifier: DOID:11126
Synonyms: secondary thrombocytopenia
Parent terms: is a thrombocytopenia
Evidence codes: IEA electronic annotation

Associated genes (9):
- abcc2.L (ATP binding cassette subfamily C member 2 L homeolog): implicated via orthology, IEA based on ABCC2 (Hsa)
- dpyd.L (dihydropyrimidine dehydrogenase L homeolog): implicated via orthology, IEA based on DPYD (Hsa)
- gstm1.S (glutathione S-transferase mu 1 S homeolog): implicated via orthology, IEA based on GSTM1 (Hsa)
- il10.L (interleukin 10 L homeolog): implicated via orthology, IEA based on IL10 (Hsa)
- il10.S (interleukin 10 S homeolog): implicated via orthology, IEA based on IL10 (Hsa)
- il1b.L (interleukin 1 beta L homeolog): implicated via orthology, IEA based on IL1B (Hsa)
- il1b.S (interleukin 1 beta S homeolog): implicated via orthology, IEA based on IL1B (Hsa)
- pecam1.L (platelet and endothelial cell adhesion molecule 1 L homeolog): implicated via orthology, IEA based on PECAM1 (Hsa)
- pecam1.S (platelet and endothelial cell adhesion molecule 1 S homeolog): implicated via orthology, IEA based on PECAM1 (Hsa)
